Semantic Dementia
Homo sapiens, DisGeNET, all sources

UMLS: C0338462
Class: Mental or Behavioral Dysfunction

Score 0.3 or more (7):
PSEN1 MAPT GRN CHMP2B TREM2 C9orf72 TMEM106B

Score 0.1 to 0.3 (5):
- APP (amyloid beta precursor protein)
- PSEN2 (presenilin 2)
- SORL1 (sortilin related receptor 1)
- ABCA7 (ATP binding cassette subfamily A member 7)
- TOMM40 (translocase of outer mitochondrial membrane 40)

Score below 0.1, mostly text-mined (8):
- TARDBP (TAR DNA binding protein)
- APOE (apolipoprotein E)
- FUS (FUS DNA/RNA binding protein)
- NEFL (neurofilament light chain)
- NOS1 (nitric oxide synthase 1)
- NOS2 (nitric oxide synthase 2)
- PCBP2 (poly(rC) binding protein 2)
- SMUG1 (single-strand-selective monofunctional uracil-DNA glycosylase 1)
